Organism: Homo sapiens
Source: Harmonizome dataset DepMap CRISPR Gene Dependency
Set type: cell line
Association: gene-cell line associations by sensitivity of cell line to gene knockdown
Measurement: relative cell proliferation

Genes (219):
MFF, NADK2, AMOTL2, LHX1, TMEM41A, F2R, FAM53C, SSBP4, DCAF4, MKRN2, DNTTIP1, NBN, CPSF7, PAPOLA, MAP2K3, SLC66A2, DHRS7B, MBD3, GATD1, DYNLT1, DOK3, ATAD3B, DIAPH1, MAPK14, SEPHS1,
CMTM3, GANAB, EIF2AK4, ALDH18A1, SEPTIN2, DLGAP5, UBE2D2, KIDINS220, ACR, GSTT2B, PDE6G, RIC8A, NKTR, BRWD1, HASPIN, TUT7, CDH5, CDKN2AIP, ZNF672, TMCO6, PYGO2, EEIG1, NME6, ZNF674, PGBD2,
PCDH11X, ASNS, TMEM82, ZBTB18, ZNF692, TRIP12, ZNF16, XPR1, B4GALT7, ZNF511, PPCDC, REXO2, ARHGEF11, C22orf31, CCDC51, CCDC127, TFB1M, VAPA, NCOR1, PSG4, MZT2B, KMT2C, PDP2, OXSM, P2RX2,
DPH5, GTF2H5, ZNF879, MIDEAS, COQ7, PRR7, LDB1, WDR44, LIPT1, SLC31A1, NTMT1, EOMES, RAB24, FRG2B, ZG16, CLCNKB, KIR2DL1, NARS2, KDM3A, MTF1, DIS3L2, RABL2B, C17orf67, ITPK1, ENSA,
ZBTB7A, CLN6, DCPS, ATRN, UNC45A, PPP1R26, NSUN5, SACK1H, WDR62, DPH2, FASTKD5, LATS2, H2BC14, RLIM, PET100, MMP17, SCO2, NOA1, IST1, OR6B2, PXMP2, SLC30A9, SLC25A19, SCRN2, H2BC3,
ZFR2, RMND1, MRPS18C, MTERF3, MRPS17, DNAJC24, UGP2, DGCR6L, COX16, MAP3K4, CEP85, HBS1L, LMAN2, HSPA13, ZNF638, TNFRSF8, SPRN, RPH3A, KDM4A, GATB, ZDHHC8, CEP135, GLMN, DYNC1LI2, EHHADH,
PHYHIP, LDHA, SREBF1, SKI, SLC25A22, PRUNE1, YPEL1, SCAF4, TEPSIN, TSLIG2, STT3A, SRRD, OLA1, ZNF84, UVRAG, CHD1, MRPL13, NGRN, OR2T4, TRUB2, OR14A16, H2BC26, C3orf38, WDR4, RAB40C,
ZNF213, NR1D1, ABHD11, AGPAT2, WWC2, ZNHIT1, MECR, DLD, FLII, VEZT, USP18, SLTM, ELMO2, TRMT61A, MGAT4B, TRIP6, PAXIP1, BECN1, ASH2L, CELA2A, ZNF787, C22orf15, ST3GAL3, FAM185A, LEO1,
BRD9, SDHA, GGTLC1, HEMK2, RBFA, PGPEP1, COA6, C1orf198, FDX1, SDHAF2, MTHFD1, NDUFA3, CARD10, DCAF15, WAC, UBAP2L, FH, DIP2A, PPCS

Set: MIAPACA2
Pancreatic Adenocarcinoma cell line (Cancer Dependency Map)
Link: https://depmap.org/portal/cell_line/ACH-000601
